# MP_INCREASED_CD8_POSITIVE_ALPHA_BETA_MEMORY_T_CELL_NUMBER

Organism: Mus musculus
Source: MSigDB 2026.2.Mm, Mammalian Phenotype Ontology

increased number of CD8-positive, alpha-beta T cells with memory phenotype indicated by being CD45RO and CD127-positive, or also described as being CD25-negative, CD44-high, and CD122- high

Members (95):
- Diaph1 (diaphanous related formin 1)
- Dicer1 (dicer 1, ribonuclease type III)
- Themis (thymocyte selection associated)
- Arhgef1 (Rho guanine nucleotide exchange factor 1)
- Nup210 (nucleoporin 210)
- Hbs1l (Hbs1-like (S. cerevisiae))
- Cd8b1 (CD8 subunit beta 1)
- Pank2 (pantothenate kinase 2)
- Duoxa2 (dual oxidase maturation factor 2)
- Xrcc5 (X-ray repair complementing 5)
- Rorc (RAR-related orphan receptor gamma)
- Syk (spleen tyrosine kinase)
- Bach2 (BTB and CNC homology, basic leucine zipper transcription factor 2)
- Atm (ataxia telangiectasia mutated)
- Bcl3 (B cell leukemia/lymphoma 3)
- Nckap1l (NCK associated protein 1 like)
- Prkdc (protein kinase, DNA activated, catalytic polypeptide)
- Dnajc3 (DnaJ heat shock protein family (Hsp40) member C3)
- Stat5b (signal transducer and activator of transcription 5B)
- Casp8 (caspase 8)
- Tnfrsf1a (tumor necrosis factor receptor superfamily, member 1a)
- Mta1 (metastasis associated 1)
- Nrde2 (nrde-2 necessary for RNA interference, domain containing)
- Spred1 (sprouty protein with EVH-1 domain 1, related sequence)
- Klk10 (kallikrein related-peptidase 10)
- Lepr (leptin receptor)
- Slc6a4 (solute carrier family 6 (neurotransmitter transporter, serotonin), member 4)
- Hoxc13 (homeobox C13)
- Apbb1ip (amyloid beta precursor protein binding family B member 1 interacting protein)
- Cpm (carboxypeptidase M)
- Nlrp1a (NLR family, pyrin domain containing 1A)
- Ikzf1 (IKAROS family zinc finger 1)
- Pepd (peptidase D)
- Pnp (purine-nucleoside phosphorylase)
- Dck (deoxycytidine kinase)
- Stk4 (serine/threonine kinase 4)
- Lig4 (ligase IV, DNA, ATP-dependent)
- Sh2b3 (SH2B adaptor protein 3)
- Asb7 (ankyrin repeat and SOCS box-containing 7)
- Slco4c1 (solute carrier organic anion transporter family, member 4C1)
- Tbx21 (T-box 21)
- Tnfrsf9 (tumor necrosis factor receptor superfamily, member 9)
- Inpp5d (inositol polyphosphate-5-phosphatase D)
- Snrnp40 (small nuclear ribonucleoprotein 40 (U5))
- Dcaf5 (DDB1 and CUL4 associated factor 5)
- Rag1 (recombination activating 1)
- Nxn (nucleoredoxin)
- Pik3r1 (phosphoinositide-3-kinase regulatory subunit 1)
- Fnip1 (folliculin interacting protein 1)
- Ube3c (ubiquitin protein ligase E3C)
- Cd38 (CD38 antigen)
- Ppp3cb (protein phosphatase 3, catalytic subunit, beta isoform)
- Cimap2 (ciliary microtubule associated protein 2)
- Ighg2c (immunoglobulin heavy constant gamma 2C)
- Elmo1 (engulfment and cell motility 1)
- Il2rb (interleukin 2 receptor, beta chain)
- Tap2 (transporter 2, ATP-binding cassette, sub-family B (MDR/TAP))
- Vav1 (vav guanine nucleotide exchange factor 1)
- Rasgrp1 (RAS guanyl releasing protein 1)
- Stat1 (signal transducer and activator of transcription 1)
- Fbxo7 (F-box protein 7)
- Itk (IL2 inducible T cell kinase)
- Cd22 (CD22 antigen)
- Zbtb1 (zinc finger and BTB domain containing 1)
- Snap25 (synaptosomal-associated protein 25)
- Fgl1 (fibrinogen-like protein 1)
- Cxcr2 (C-X-C motif chemokine receptor 2)
- Mettl5 (methyltransferase 5, N6-adenosine)
- Pax5 (paired box 5)
- Dusp5 (dual specificity phosphatase 5)
- Ctla4 (cytotoxic T-lymphocyte-associated protein 4)
- Cd3e (CD3 antigen, epsilon polypeptide)
- Lair1 (leukocyte-associated Ig-like receptor 1)
- Rac2 (Rac family small GTPase 2)
- Jak3 (Janus kinase 3)
- Krt1 (keratin 1)
- Dcaf15 (DDB1 and CUL4 associated factor 15)
- Zap70 (zeta-chain (TCR) associated protein kinase)
- Ctsl (cathepsin L)
- Lmbr1l (limb region 1 like)
- Plcg2 (phospholipase C, gamma 2)
- Nmt1 (N-myristoyltransferase 1)
- Gk5 (glycerol kinase 5)
- Ptpn6 (protein tyrosine phosphatase, non-receptor type 6)
- Ptpn22 (protein tyrosine phosphatase, non-receptor type 22 (lymphoid))
- Clip2 (CAP-GLY domain containing linker protein 2)
- Parp1 (poly (ADP-ribose) polymerase family, member 1)
- Ptprc (protein tyrosine phosphatase receptor type C)
- Psmb11 (proteasome (prosome, macropain) subunit, beta type, 11)
- Dock8 (dedicator of cytokinesis 8)
- Dclre1c (DNA cross-link repair 1C)
- Dock2 (dedicator of cyto-kinesis 2)
- Tmprss6 (transmembrane serine protease 6)
- Tnk2 (tyrosine kinase, non-receptor, 2)
- Nfkb1 (nuclear factor of kappa light polypeptide gene enhancer in B cells 1, p105)

Exact source: MP:0010838
